nuclear receptor-mediated steroid hormone signaling pathway
Rattus norvegicus, Gene Ontology annotations

A nuclear receptor-mediated signaling pathway initiated by a steroid binding to an intracellular receptor of the nuclear receptor protein family, and ending with regulation of a downstream cellular process, e.g. transcription.

Identifier: GO:0030518
Synonyms: intracellular steroid hormone receptor signaling pathway
Parent terms: is a steroid hormone receptor signaling pathway; is a nuclear receptor-mediated signaling pathway
Child terms with annotated genes: estrogen receptor signaling pathway (19); androgen receptor signaling pathway (23); nuclear receptor-mediated corticosteroid signaling pathway (6); progesterone receptor signaling pathway (14)
Aspect: biological process
Evidence codes: IBA biological aspect of ancestor; IDA direct assay; IEA electronic annotation; ISO sequence orthology; ISS sequence or structural similarity

Genes annotated directly (9):
- Pgr (progesterone receptor): involved in, IBA
- Esr2 (estrogen receptor 2): involved in, IDA PMID:17928626
- Gper1 (G protein-coupled estrogen receptor 1): involved in, IDA PMID:20445128; IEA; ISO
- Med1 (mediator complex subunit 1): involved in, ISS; IEA; ISO
- Carm1 (coactivator-associated arginine methyltransferase 1): involved in, ISO
- Esr1 (estrogen receptor 1): involved in, IDA PMID:15705806; IDA PMID:17928626
- Calcoco1 (calcium binding and coiled coil domain 1): involved in, ISO
- Nr3c1 (nuclear receptor subfamily 3, group C, member 1): involved in, IBA
- Nr3c2 (nuclear receptor subfamily 3, group C, member 2): involved in, IBA; IEA

Genes annotated directly: involved in, IEA (13):
- Ube3a (ubiquitin protein ligase E3A)
- Rxrg (retinoid X receptor gamma)
- Olr59 (olfactory receptor 59)
- Pde3a (phosphodiesterase 3A)
- Rxrb (retinoid X receptor beta)
- Ppara (peroxisome proliferator activated receptor alpha)
- Rxra (retinoid X receptor alpha)
- Nr1h3 (nuclear receptor subfamily 1, group H, member 3)
- Abhd2 (abhydrolase domain containing 2, acylglycerol lipase)
- Esrrg (estrogen-related receptor gamma)
- Esrrb (estrogen-related receptor beta)
- Paqr8 (progestin and adipoQ receptor family member 8)
- Esrra (estrogen related receptor, alpha)

Further genes annotated to more specific terms (45):
Kdm4c, Ccdc62, Ywhah, Ddx5, C13h1orf116, Cst11, Jak2, Hdac2, Park7, Klf9, Psmc3ip, Tmf1, Andpro, Pou4f2, Dnaja1, Ar, Ddx17, Zmiz1, Defa3, Wbp2, Ppargc1b, Pias2, Trerf1, Rwdd1, Daxx,
Phb1, Rhoxf13, Scgb2a1, Nedd4, Zdhhc7, Nkx3-1, Safb, Ahr, Padi2, Trip4, Ncoa1, Ubr5, Fkbp4, Errfi1, Kdm3a, Ptges3, Src, Rhoa, Rbfox2, Taf7
